Organism: Danio rerio
Source: Alliance of Genome Resources curated wild-type expression
Aspect: zebrafish anatomy

Genes expressed here (1):
- wwtr1 (WW domain containing transcription regulator 1): (Adult, immunohistochemistry) PMID:30608921; (Adult, immunohistochemistry) PMID:30327325

Structure: micropylar cell
Is a specialized pore forming cell of the follicle, located adjacent to the animal pole of the oocyte.  The micropylar cell makes the single micropyle (pore) through the chorion through which the sperm fertilizes the egg.
Identifier: ZFA:0005239
Synonyms: plug cell
Parent terms: is a anatomical entity; is a cell; part of ovarian follicle
